# Influenza B virus matrix protein 1 (gene: M1)

Organism: Homo sapiens
Source: Enrichr library Virus-Host PPI P-HIPSTer 2020
Set type: human proteins that interact, or are predicted to interact, with a virus or viral protein
Resource: http://phipster.org/

Genes (36):
APP, ATM, BAG3, BRCA1, CDK2, CSE1L, CTNNB1, CUL3, EP300, EZR, GRB2, H2AX, HSPA4, HSPA5, HSPA8, MSN, NPM1, PLS3, RAD23B, SFN, SRC, STAT1, STAT3, SUMO1, SUMO2,
TLN2, TRIM28, UBC, UBD, VARS1, YWHAB, YWHAE, YWHAG, YWHAH, YWHAQ, YWHAZ
